Organism: Homo sapiens
Source: ChEA3 tissue library, upper GI
Content: genes co-expressed with the factor in samples of this tissue

Co-expressed genes (300):
BBOX1, GAPDHP44, ZSWIM5P2, PAIP1P1, RP11-467J12.3, SLC4A1APP2, RPL7AP65, GGN, PPIAP6, RAC1P4, VN1R80P, AC010150.1, RP11-326C3.16, CTD-2063L20.1, RP11-158M2.6, RP1-228P16.7, AC004938.5, CDK20, MTCYBP3, OR10AA1P, RP11-578F21.1, HTR1E, NPM1P13, RP11-1281K21.10, AP000281.1,
RP1-190J20.2, PCP2, KLHL14, RPL30P11, CATSPERE, DSC1, MRPL49P1, HEBP2, ACVR1C, SAMD15, ZNF175, AL121578.7, NBPF13P, CH17-39B16.1, HIGD2B, RP11-466H18.1, RP11-347C18.1, SRSF10P1, NUP62CL, IPMK, AC073069.2, DNAJC19P1, RP11-820I16.2, PABPC1P7, CHORDC2P,
RP11-1281K21.1, PABPC1P8, RP11-241F15.7, PAPOLB, ANTKMT, SOX17, OPN3, KNOP1P4, AC073900.4, ZPR1P1, RP11-691N7.6, AC097523.1, RP11-120J4.1, ADCY8, RP11-781E19.1, NUDCD3, CTTNBP2, PTCH1, MAP3K19, AP000354.2, TMEM178A, GABRR3, RPL21P132, GMPPA, TUBE1,
SPMIP11, HMGB1P21, RP11-409K15.1, ZWILCH, FTLP10, RP13-395E19.4, SESN2, MMGT1, RP11-75L1.2, ZNF24, TAB1, PKHD1, MAP6D1, UQCC5, ADAM5, CMTM2, NUDT13, PRDM10, PHTF2, UGT2A1, FMO6P, ZBTB26, LZIC, ANKRD53, SULT4A1,
CDK15, SINHCAFP1, CSRNP2, LRP11, IFIH1, GOLGA8R, PSMB6, PTMAP1, RPL9P18, TMEM183A, FUT8, MPZL1, CLP1, LTBP3, AP000687.1, IGFL1, RAMP1, UBA1, RP11-701I24.1, CCDC121, ZNF528, MTND2P16, KCTD14, TM6SF2, MFAP1,
CHMP1A, TRMT10A, CEP128, CRTC1, MARK2P4, SEC14L1P1, ABRA, PTP4A3, DHX57, CNTNAP3, TMEM117, RPL32P26, SP3, DRG1, RNF180, PRDX6, SLC5A12, ZNF670, CBLN1, RP11-552E4.3, MYOCD, RP11-288G3.3, AC009950.1, CEP70, H2BC16P,
PAFAH1B1, RP11-12A20.6, SNX18P7, RP13-235E23.1, GPHRA, RPS4XP1, RBMS1P1, GDAP1L1, SYT6, ANKRD20A9P, TRIM7, ZNF780B, AC113404.1, FMC1-LUC7L2, ZNF654, OSBPL8, POM121L1P, RPSAP12, KCNQ3, PABPC1L, NUDT8, PORCN, PCDHB5, RP4-592A1.2, AL353662.1,
TBC1D31, TBX21, FAM204BP, TM7SF2, RP11-385D13.1, TGM2, SMIM30, CRIPTOP5, GOLGA5, SLC9A7, FTH1P21, BTF3L4, KLC4, BRAFP1, UBE2F, WIF1, NMNAT2, C9orf43, XXBAC-BPG118E17.10, RP11-602M11.4, SNX18P23, ARL9, PTTG2, DNAAF2, CTSO,
CTAGE15, RP11-438N5.4, BUB3, TMEM131L, STKLD1, RP11-1415C14.4, TTF1, RP11-1281K21.3, SCFD2, RPS4XP8, ALDH9A1, RPL21P43, RP11-689E3.2, AC066692.3, RP11-429P3.2, GSTM4, AIM2, BRD7P1, PPIAL4F, ACAT2, ARHGEF7, INPP5J, AMZ2P1, NENF, IRX3,
SPAG1, KLRC1, CGA, MTCO3P29, TEKT4P2, RP11-380I10.2, SPTSSA, RPL21P116, RPL23AP52, EDN3, SH3GL1P1, RP11-378J18.10, ZNF117, TTK, GABRA4, NPM1P25, RP11-369K16.1, PSMD4, SRRM3, FGF22, SUMO2P6, TMEM37, GRID2, RP13-685P2.7, RHOT1P1,
MUSTN1, ENTREP1, PPFIA4, STRADA, RP11-50D9.4, PEX5, FOXG1, S100PBP, RP11-454H13.1, MLLT10, MTND4P15, KYAT3, RP11-91I11.1, RABGAP1, VAV1, ZMIZ1, CAPNS1P1, CHORDC1, ERAP2, RP4-800M22.1, TUT7, LSM3P5, HERC3, EIF3L, IL18,
TOMM22P5, RAP1GDS1, SLC12A6, RP11-329N22.2, OR8D2, DLX1, NUP155, ACY3, NDUFAF5, RPLP2P1, SPCS2P4, TMCC1, RP5-966M1.6, GLIPR2, CCNB3, DCAF7, MPHOSPH10, RPS2P55, TEFM, FRG1CP, PSMB4, AC006539.2, FTOP1, SAMD9, SNX18P4

Transcription factor: ZNF92 (zinc finger protein 92)
